Organism: Homo sapiens
Source: TransmiR v3, ChIP-seq

Level 1: binding at a predicted promoter (28):
hsa-mir-1470, hsa-mir-3691, hsa-mir-4479, hsa-mir-7112, hsa-mir-3661, hsa-mir-3064, hsa-mir-4797, hsa-mir-12136, hsa-mir-6796, hsa-mir-4444-1, hsa-mir-564, hsa-mir-6810, hsa-mir-4441, hsa-mir-4750, hsa-mir-6807, hsa-mir-4784, hsa-mir-2467, hsa-mir-8089, hsa-mir-6515, hsa-mir-6764, hsa-mir-12130, hsa-mir-5047, hsa-mir-1244-1, hsa-mir-6831, hsa-mir-4440,
hsa-mir-3202-1, hsa-mir-661, hsa-mir-3124

Level 2: binding at a promoter supported by high-throughput data (48):
- hsa-mir-1226
- hsa-mir-1255b-2
- hsa-mir-1268b
- hsa-mir-1278
- hsa-mir-1288
- hsa-mir-1343
- hsa-mir-1909
- hsa-mir-301a
- hsa-mir-30c-1
- hsa-mir-30e
- hsa-mir-3137
- hsa-mir-3150a
- hsa-mir-3157
- hsa-mir-320a
- hsa-mir-3611
- hsa-mir-3677
- hsa-mir-3912
- hsa-mir-4422
- hsa-mir-4448
- hsa-mir-4498
- hsa-mir-454
- hsa-mir-4723
- hsa-mir-4745
- hsa-mir-4762
- hsa-mir-4765
- hsa-mir-4771-2
- hsa-mir-5088
- hsa-mir-5187
- hsa-mir-544b
- hsa-mir-548aw
- hsa-mir-589
- hsa-mir-6079
- hsa-mir-6125
- hsa-mir-6501
- hsa-mir-6719
- hsa-mir-6785
- hsa-mir-6797
- hsa-mir-6812
- hsa-mir-6832
- hsa-mir-6866
- hsa-mir-6877
- hsa-mir-6884
- hsa-mir-6894
- hsa-mir-6895
- hsa-mir-7106
- hsa-mir-7109
- hsa-mir-940
- hsa-mir-943

Transcription factor: YY2 (YY2 transcription factor)
